Organism: Homo sapiens
Source: TFLink, small-scale evidence

Targets (3):
- CD3D (CD3 delta subunit of T-cell receptor complex): inferred by curator [TFactS_via_DoRothea]; PMID 22761861, 12324448
- TEK (TEK receptor tyrosine kinase): inferred by curator [TRRUST]; PMID 29087512, 10347098
- VCP (valosin containing protein): chromatin immunoprecipitation assay, electrophoretic mobility shift assay, inferred by curator [HTRI, TRRUST]; PMID 18544453, 29087512, 22900683

Transcription factor: ELF2 (E74 like ETS transcription factor 2)
